Organism: Dictyostelium discoideum
Source: Gene Ontology annotations
Aspect: biological process
Evidence codes: IBA biological aspect of ancestor; IEA electronic annotation; ISS sequence or structural similarity

Genes annotated directly (4):
- pyr1-3 (aspartate carbamoyltransferase): acts upstream of or within, ISS | involved in, IEA
- pyr4 (dihydroorotate dehydrogenase): acts upstream of or within, ISS PMID:2996629 | involved in, IBA
- pyr56 (UMP synthase): involved in, IEA
- pyrK (UMP-CMP kinase): involved in, IEA

GO term: 'de novo' pyrimidine nucleobase biosynthetic process
The chemical reactions and pathways resulting in the formation of pyrimidine nucleobases, 1,3-diazine, organic nitrogenous bases, beginning with the synthesis of a pyrimidine ring from simpler precursors.
Identifier: GO:0006207
Synonyms: 'de novo' pyrimidine base anabolism; 'de novo' pyrimidine base biosynthesis; 'de novo' pyrimidine base biosynthetic process; 'de novo' pyrimidine base formation; 'de novo' pyrimidine base synthesis
Parent terms: is a pyrimidine nucleobase biosynthetic process
